Relations of Homo sapiens SRMS in MSigDB transcription factor motif sets, through Pathway Commons

SRMS has its expression controlled by PDX1; TCF3; TFCP2.